Transcription factor: ZNF420 (zinc finger protein 420)
Species: Homo sapiens
Database: ChEA3 tissue library, prostate
Content: genes co-expressed with the factor in samples of this tissue

Co-expressed genes (300):
ZNF607 MIER3 ZNF569 RAD17 DHX40 TRIM23 ZBTB6 RHOT1 CCNG1 TRUB1 FAM114A2 GPAM NECAP1 ZNF92 FBXO28 BBS10 NARS2 POT1 KLHL9 EID1 LYPD8 CCDC117 RANBP6 KBTBD7 CAAP1
ZFP1 NDUFV2 COPS2 MFAP3 API5 HSPA14 ZNF582 RMND5A ALG10 ZBTB33 CCNT1 ZNF24 ZNF770 THNSL1 CUL5 GTF2A1 FANCF ELL3 SNX4 CAT CAPRIN1 C21orf91 RRM2B C6orf120 HTR2C
MTFR1 MMUT KLHL28 DCTN4 ZNF627 PEX12 KDM1B ZBTB14 ATG4A DCUN1D1 GET1 VBP1 AASDHPPT ARPP19 ATP6V1A ZNF256 ST13 EAF1 TXNRD3 IFT70A ZNF287 ETFRF1 AGGF1 TWF1 CAND1
THUMPD3 TMEM135 JADE3 ZNF138 ZNF845 MAGEA3 IPO8 RP11-27I1.4 PRDX3 KBTBD3 ABCB7 MAGEA6 GTPBP10 SCOC CNOT7 UBE4A ZNF883 ZNF658B ELP3 C3orf38 GHITM EXOC5 PDHX NUS1 ARFIP1
CCDC47 ABHD10 FAM199X ZNF28 KLHL11 LMBRD2 ZNF260 LNX2 ETFA HBS1L SELENOI PTER SGPP1 HSDL2 ACAT1 ATL3 CARNMT1 CERS6 CCDC126 PRRG1 VAMP7 RGS9BP MRPS35 HDHD2 ZNF322
ZNF45 ASB7 RABL3 MAGEA12 SLC30A5 SLC25A1P5 AC084219.2 THAP9 RRN3 AAGAB DLD LARP4 GFM2 IMPACT EIF4B AGK UHMK1 DCLRE1A MBLAC2 CRNKL1 AIFM1 PPP6C SPIN2B MAGEA2 CCT2
NSF TCAIM VPS37A ZNF146 BAG4 ZNF443 MTCH2 ELMOD2 SLC30A9 RTN3 NUDT12 BBS7 GTF2E1 CSAG1 FYTTD1 NACA MICU2 RNF14 IREB2 UNC119B PIGW ERI2 GPN3 RCHY1 ATXN7L3B
MMGT1 GRSF1 SLC27A2 TTLL1 POLR2B ZNF510 SMU1 ZDHHC20 UBE3C PCCB ENOPH1 MICU1 UMAD1 SLC25A15 RPAP3 GFM1 SMG8 BLTP3B GDI2 UBE2K ZNF143 UPRT TMED7 CTD-2331H12.8 DDX6
TRMT1L RBM18 LAMP2 RCN2 STRBP AC006116.27 GCSHP5 TSNAX NSL1 RNF6 ISCA1 ZNF14 ALDH9A1 ZNF468 MARCHF5 SLC39A9 FAM218A CFAP97 AP5M1 FRG1JP TOM1L1 RMI1 OBI1 GLE1 ATP5F1B
STRAP ARL6IP1 HSDL1 TRMT10A NBEAP3 PFKM OSBPL8 NDUFV2P1 PPAT MACIR TBK1 FECH DCP2 CDK8 PRPF18 TSFM RPL6 UBE2V2 MRPS22 PSMD10 C2orf69 NUP133 TSPYL1 RPL4 THAP5
C1QBP ANKRD18EP CLNS1A SKIC8 ZBTB41 GCHFR ZNF625-ZNF20 SUZ12 PMPCB TMEM183A NT5DC1 ZNF229 MKRN3 FRG1BP SUCLA2 CCT8 POLR3B ZNF112 TFB2M PHYH UBL3 PHF6 ARK2N RPL23 PGM2
TSLIG3B G3BP2 HCN2 RIOK2 PMS2 CNOT6 PRELID3B ZNF232 TRMT10C ENPP4 WDR3 ME1 ATPSCKMT ZNF57 SLAIN1 PPA1 MFAP3L KLHL8 SMIM15 MTERF1 CSNK1G3 RP11-611O2.3 POLDIP2 RPL17 PDK3
